Transcription factor: GLIS2 (GLIS family zinc finger 2)
Species: Homo sapiens
Database: ChEA3 tissue library, fibroblast
Content: genes co-expressed with the factor in samples of this tissue

Co-expressed genes (300):
SORBS3, LTBP3, ABCA2, MLLT1, ZNF865, PACS1, NFIX, TRIM8, PLXND1, ARHGAP23, SKI, CIC, TIMP2, TNRC18, BCL9L, WDTC1, ATN1, ZFAND3, IQSEC1, CTIF, WIZ, ZBTB47, LRP1, MRC2, ZNF358,
PLBD2, SRC, RARA, HSPG2, TFE3, PIP5K1C, NDST1, RAB11FIP3, SELENON, PLXNB2, HDAC7, ADGRA2, NCOR2, CDC42EP1, MINK1, EML3, VASN, TNFSF12, DVL3, SLIT3, CNOT12, TNS2, NLGN2, TESK1, CTDSP1,
GRINA, SYDE1, CD81, EHD2, FBRS, MEF2D, PPDPF, MAN2B1, PDGFRB, NUCB1, LAMB2, CUEDC1, SAMD4B, PRKACA, AEBP1, EVC, AP2A1, DMPK, RIN3, SCARF2, RIPOR1, ZDHHC8, MYO1C, TBC1D9B, COL1A1,
CSF1, COL16A1, CYB5R3, MXRA8, SSC5D, MARVELD1, ZMIZ2, CTDNEP1, TNS1, MGRN1, CIZ1, FBLN2, KCTD11, PLEKHM2, CAMTA2, ABL1, LRP10, CTDSP2, CERCAM, MMP2, SLC9A1, PODN, UBXN6, RAPGEF1, MGAT4B,
ULK1, MAST2, KIRREL1, FHIP2B, CD248, LZTS2, NUMBL, GNB2, ZCCHC24, WASF2, STIM1, CHPF, NATD1, ADAMTSL4, SIRPA, BAHCC1, SLC2A4RG, RAB11FIP5, INF2, CEP170B, SNX33, RAB3IL1, KANK2, BTBD2, MAPKAPK2,
DAB2IP, EHBP1L1, CLIP3, AC138969.4, OSBPL5, IGFBP4, PCDHGC3, SLC38A10, PLXNA1, MAN2B2, TMEM184B, LAMP1, FURIN, LOXL1, COL6A1, SCAF1, RXRA, CYTH3, ERF, BGN, TMEM240, ZYX, PPP1R9B, CD99L2, CNTNAP1,
GAA, USF2, FBLN1, TTC7A, RAI1, NFE2L1, MTSS2, CTSZ, FKBP10, PXDC1, AP2A2, TBKBP1, ELF4, ABR, MEGF8, SBNO2, GNA11, EPHX1, PPP1R18, PPP1R12C, TMEM127, DLGAP4, MGAT1, TLE5, STAT6,
MAP7D1, TBC1D2B, PRR12, COL6A2, CBX7, TNFRSF1A, DAAM2, MARK4, FAM20C, ADAMTS2, FBXL7, ARAP1, THBS2, COL1A2, RP11-1212A22.1, ADAM33, ADAMTS10, ATF6B, TSC22D4, ZMIZ1, ADGRD1, ATP8B2, RNPEPL1, SDF4, AGPAT3,
GPR107, PKD1, CDC42BPB, ADCY3, BCL2L2, SH3PXD2A, JDP2, PEA15, TRAF7, ARHGEF40, H6PD, ZBTB4, TEAD3, ARHGDIA, RP11-958N24.1, CYBRD1, VPS37C, C1R, MLLT6, DLST, PIEZO1, NFIC, PLCD3, PTPN21, MEGF6,
HSPB6, TGFB1, WIPF1, COL5A1, GJD3, BACE1, CLSTN1, SH3GL1, VEGFB, FBLN5, ATF5, TPCN1, GDPD5, TBC1D17, MXRA5, NAGLU, ANTXR1, ANAPC2, DNAJB2, METRNL, EMILIN1, BOC, GPC1, TMEM250, SCAMP4,
PTMS, MPRIP, ST6GALNAC6, EFEMP2, HNRNPUL2-BSCL2, NSMF, PML, RFNG, PPARD, EPS8L2, ZBTB7B, LASP1, RARG, TMEM259, MMP14, ZER1, CRAT, RING1, APP, TNK2, LENG8, SRCAP, RPS6KA2, PIK3R2, ADCY6,
LRP5, TWIST2, TMEM200B, UNC5B, INPPL1, LMF2, CALCOCO1, PCDHGA12, TTYH3, C1RL, ZHX3, ABCD1, SMPD1, ARHGEF25, RPS6KA4, PDE4A, NPR2, RUSC2, NRBP2, PCDHGB7, EPN1, SEC16A, CSNK1G2, MAP4, RXRB
